Transcription factor: ZNF408 (zinc finger protein 408)
Species: Homo sapiens
Database: ChEA3, Enrichr query co-occurrence library
Content: the 300 genes that most often appear with the factor in gene lists submitted for enrichment analysis

Co-occurring genes (297):
EGR1 MRPS12 HSPB1 GDF15 PKN1 HOOK2 PPP1R15A BHLHE40 DDOST MYC NCOA3 JUNB TRMT61A GADD45B MRPL41 GPATCH3 TSSC4 ABCB1 SRCAP SERTAD1 DDIT4 JUN FEM1C ARHGAP1 ZNF668
ID1 SLC1A5 POLR1G DDIT3 INTS5 PRKCSH CCDC85B FOS ZNF205 EPRS1 FBXW5 KLHL21 ZNRD2 CITED2 ATF4 LRIG1 DDR2 NR1H2 CTDSP2 POLR1B SRRT DUSP5 ADM IER2 GADD45A
ZNF324 ITM2C SESN2 E4F1 ZNF581 THBS1 PDPK1 HGS FAAP100 TM7SF2 WDR74 HHAT PRPF3 RHOB PEX16 MELTF SMIM29 GPR137 ZNF219 STIP1 RGS2 CEBPB NFKBIB DOHH OSGIN1
TRIM28 OSER1 NUBP2 ZYX PXDN C1D BRD2 GRN EPN1 DVL2 CDC6 TCIRG1 ZNF579 ZNF646 KLF4 SQSTM1 CDKN1A SCAND1 KLF16 CDT1 AGPAT2 VSIG2 ID3 ARMC5 THAP7
TBL3 GPX1 SIRT6 SPHK1 ZNHIT2 NR4A1 ATG101 CCT7 PDLIM7 DUSP12 ZNF574 ATF3 PPP4C MBD3 TRMU SLC3A2 TRAF4 NOC4L SH3GL1 MAD1L1 TRIP6 UPP1 MRPS7 ZFPL1 PIGU
PKM DPYSL2 MAP3K11 NXF1 SLC15A3 ZFP36 ALDOA ELOF1 H2AX AURKB MUS81 ZNF593 COLEC11 DHX8 AP5Z1 BBC3 SERPINB8 XAB2 DHX30 METRN POLRMT NR5A1 GPATCH4 POP7 AEN
HMOX1 SGK1 STUB1 SIVA1 IRF2BP1 SCAF1 ZNF446 AURKAIP1 FASTK PRNP MCL1 RABAC1 POLR2L STK11 ATP5F1D PUF60 RPS19BP1 OTUB1 RHBDD3 HSPA14 ELOB DNPEP RRS1 MCM7 MLF2
PRPF31 NDUFA13 TSC22D3 PGAP3 FOSL1 FRAT1 FAM89B WDR81 REXO2 UBC CIC SUPT5H CTSD NR2F6 TCF7L2 DGKZ MDK DHX34 ATP13A1 DCAF15 GTPBP4 ARRDC3 LONP1 TEDC1 COX8A
PTGS2 TRAF3 ATP6V0B TINAGL1 GAPDH U2AF2 NOSIP IRF7 RAVER1 CSRNP1 WDR18 PGAP6 NEURL1 IER3 RELA RNF126 HCFC1R1 ADRM1 SNX8 FBXO46 PIDD1 DDX49 GNPDA1 MAD2L1BP RPS6KA4
STX5 FBXL15 ATAD3A PLEKHO1 ANKRD37 COPE PSMB10 KHSRP UBALD1 ZNF213 EXOSC4 SPPL2B COX5B HLX CCDC106 IRS2 TMEM161A PDXK MKNK2 SGTA GATD3 FEN1 CDK9 MEPCE MXD1
FOSB SPHK2 DUSP6 ARHGDIA XRCC3 HPS6 ZNF48 ZNF580 SAC3D1 SNRPB PNKP RNASEH1P1 PHLDA2 CCDC22 SREBF1 ATP2A3 SNX11 TONSL THOC6 RPS18 LDB2 BCL3 REXO1 RARA PGLS
TBC1D17 ERBB2 ID2 NFKBIA SCRIB COMMD5 SIPA1 TIMM13 GUK1 HSPA5 CLP1 MRTFA GRWD1 TAOK2 CDKN2AIP PATZ1 HEXIM2 NCAPH2 NFKBIL1 PMAIP1 ZNF524 LRFN4
